GOBP_DEVELOPMENT_OF_PRIMARY_SEXUAL_CHARACTERISTICS
Homo sapiens, MSigDB 2026.2.Hs, GO biological process

development of primary sexual characteristics

Exact source: GO:0045137

Members (135):
MSH2, ADAM20, MMP14, SIX4, PRPS1, GJA1, NOTCH1, WT1, VEGFA, CTNNA1, RAC1, NPR2, INHBB, HYAL3, TLR9, ADAM15, BASP1, UTF1, SOD1, RETN, NCOA4, INHBA, GNAS, CSDE1, IRX5,
LRP2, QSOX2, NTRK1, EIF2B2, DNAAF11, NR5A2, GDF9, FLNA, INSR, GATA3, AMHR2, ZNF830, SCX, MEA1, NRIP1, SRD5A1, TEX19, TNFAIP6, FSHR, RARA, MAMLD1, CCDC182, CCND1, C18orf63, NR0B1,
EREG, CITED2, ACE, SALL1, NR5A1, RBMY1B, ZFP42, EIF2B4, ANG, PRPS1L1, ADAM32, CBL, WNT2B, PRKACG, NKX3-1, KIT, NUP107, NR2F2, MMP2, NCOA1, SLIT2, ADCYAP1R1, GATA4, MKKS, CASP2,
SMAD4, IDH1, LHB, AR, ADAM2, FOXL2, INHA, PTPRN, ADAM29, ZFPM2, EIF2B5, RNF38, FGF9, CBX2, ZP3, NASP, GATA6, SOX15, WNT5A, MMP19, ROBO2, AKAP8, REN, CYP19A1, CASP3,
BMPR1B, AMH, ADAM30, BOK, ADGRG1, DHX37, AKR1C3, CGA, RAB13, TGFB2, TCF21, ADAM18, LHFPL2, LEP, GATA1, FSHB, CEBPB, NPPC, WNT4, ING2, SOX8, LHCGR, SLIT3, FGF8, TFAP2C,
SRY, PDGFRA, FER, SOX9, LSM14B, GFRA1, ADAM21, KITLG, SRD5A2, DMRT1
